lessel-kubisch syndrome
Homo sapiens, GenCC gene-disease validity submissions

Identifier: MONDO:0032868

Genes (1):
- MDM2 (MDM2 proto-oncogene): limited (unknown, Labcorp Genetics (formerly Invitae)) PMID:28846075; limited (autosomal recessive, PanelApp Australia) PMID:28846075; moderate (autosomal recessive, LiferaOmics) PMID:28846075
